Taste receptor cells, Tongue
Mus musculus, singleCellBase

Papers: Single-cell transcriptomics of 20 Mouse organs creates a Tabula Muris
Tissue: Tongue

Markers, PMID 30283141 (6):
- Krt19 (keratin 19)
- Krt8 (keratin 8)
- P2rx7 (purinergic receptor P2X, ligand-gated ion channel, 7)
- Tas1r1 (taste receptor, type 1, member 1)
- Tas1r2 (taste receptor, type 1, member 2)
- Tas1r3 (taste receptor, type 1, member 3)
